primary microcephaly-mild intellectual disability-young-onset diabetes syndrome
Homo sapiens, GenCC gene-disease validity submissions

Identifier: MONDO:0018320

Genes (2):
- PPP1R15B (protein phosphatase 1 regulatory subunit 15B): supportive (autosomal recessive, Orphanet) PMID:26159176 PMID:26307080
- TRMT10A (tRNA methyltransferase 10A): supportive (autosomal recessive, Orphanet) PMID:24204302
